microRNA set: Ncaph2
Species: Mus musculus
Database: miEAA, TransmiR Transcription factors precursor

microRNAs (192):
mmu-mir-7654, mmu-mir-30e, mmu-mir-5098, mmu-mir-7071, mmu-mir-1946b, mmu-mir-103-1, mmu-mir-1893, mmu-mir-148a, mmu-mir-8104, mmu-mir-709, mmu-mir-8102, mmu-mir-186, mmu-mir-93, mmu-mir-5618, mmu-mir-7013, mmu-mir-5113, mmu-mir-6958, mmu-mir-6930, mmu-mir-5122, mmu-mir-207, mmu-mir-98, mmu-mir-7036a, mmu-mir-719, mmu-mir-15b, mmu-mir-26a-2,
mmu-mir-5123, mmu-mir-8109, mmu-mir-7219, mmu-mir-8116, mmu-mir-1904, mmu-mir-6948, mmu-mir-130a, mmu-mir-33, mmu-mir-707, mmu-mir-8093, mmu-mir-7008, mmu-mir-7036b, mmu-mir-6910, mmu-mir-7227, mmu-mir-128-1, mmu-mir-101c, mmu-mir-5619, mmu-mir-1982, mmu-mir-7063, mmu-mir-6936, mmu-mir-3108, mmu-mir-28a, mmu-mir-8120, mmu-mir-7019, mmu-mir-3473g,
mmu-mir-331, mmu-mir-3063, mmu-mir-191, mmu-mir-7665, mmu-mir-3960, mmu-mir-1843a, mmu-mir-107, mmu-mir-8105, mmu-mir-7237, mmu-mir-6516, mmu-mir-7068, mmu-mir-3084-2, mmu-mir-7003, mmu-mir-6546, mmu-mir-6976, mmu-mir-8097, mmu-mir-6994, mmu-mir-30c-1, mmu-mir-1291, mmu-let-7g, mmu-mir-3473d, mmu-mir-3098, mmu-mir-6391, mmu-mir-1947, mmu-mir-6934,
mmu-mir-1967, mmu-mir-126a, mmu-mir-6927, mmu-mir-106b, mmu-let-7f-2, mmu-mir-3064, mmu-mir-6374, mmu-mir-7078, mmu-mir-3569, mmu-mir-6907, mmu-mir-3113, mmu-mir-8094, mmu-mir-7578, mmu-mir-701, mmu-mir-3058, mmu-mir-3091, mmu-mir-6998, mmu-mir-6353, mmu-mir-7077, mmu-mir-6995, mmu-mir-6920, mmu-mir-1190, mmu-mir-721, mmu-mir-12193, mmu-mir-7650,
mmu-mir-3068, mmu-mir-1929, mmu-mir-6898, mmu-mir-8108, mmu-mir-5129, mmu-mir-16-2, mmu-mir-196b, mmu-mir-6979, mmu-mir-3535, mmu-mir-6986, mmu-mir-3618, mmu-mir-6999, mmu-mir-3076, mmu-mir-7075, mmu-mir-546, mmu-mir-7081, mmu-mir-1938, mmu-mir-6899, mmu-mir-677, mmu-mir-5627, mmu-mir-6963, mmu-mir-7038, mmu-mir-7653, mmu-mir-7a-1, mmu-mir-326,
mmu-mir-760, mmu-mir-7026, mmu-mir-6955, mmu-mir-7070, mmu-mir-7029, mmu-mir-8112, mmu-mir-7079, mmu-mir-6997, mmu-mir-135b, mmu-mir-1902, mmu-mir-25, mmu-mir-7021, mmu-mir-2861, mmu-mir-12192, mmu-mir-5104b, mmu-mir-7024, mmu-mir-6236, mmu-mir-5125, mmu-mir-153, mmu-mir-762, mmu-mir-12202, mmu-let-7i, mmu-mir-425, mmu-mir-5615-1, mmu-mir-7033,
mmu-mir-7669, mmu-mir-598, mmu-mir-7012, mmu-mir-103-2, mmu-mir-5623, mmu-mir-6932, mmu-mir-3572, mmu-mir-693, mmu-mir-1960, mmu-mir-8101, mmu-mir-6973b, mmu-mir-7082, mmu-mir-7073, mmu-mir-7074, mmu-mir-7231, mmu-mir-6975, mmu-mir-3077, mmu-mir-7657, mmu-mir-1966, mmu-mir-7090, mmu-mir-7666, mmu-mir-1306, mmu-mir-6952, mmu-mir-1931, mmu-mir-1930,
mmu-mir-7016, mmu-mir-7065, mmu-mir-1936, mmu-mir-6933, mmu-mir-12197, mmu-mir-8092, mmu-mir-7041, mmu-mir-7087, mmu-mir-7061, mmu-mir-26b, mmu-mir-7044, mmu-mir-3092, mmu-mir-7675, mmu-mir-1945, mmu-mir-1898, mmu-mir-3473e, mmu-mir-32
